# TG(24:0/18:4(6Z,9Z,12Z,15Z)/20:5(5Z,8Z,11Z,14Z,17Z))

Organism: Homo sapiens
Source: Harmonizome dataset HMDB Metabolites of Enzymes
Set type: metabolite
Association: protein-metabolite associations by manual literature curation
Measurement: association by literature curation

Genes (34):
- APOA1 (apolipoprotein A1)
- APOA4 (apolipoprotein A4)
- APOA5 (apolipoprotein A5)
- APOB (apolipoprotein B)
- APOC3 (apolipoprotein C3)
- APOE (apolipoprotein E)
- CD36 (CD36 molecule (CD36 blood group))
- CEL (carboxyl ester lipase)
- CES1 (carboxylesterase 1)
- CETP (cholesteryl ester transfer protein)
- CPT1A (carnitine palmitoyltransferase 1A)
- CPT1B (carnitine palmitoyltransferase 1B)
- CPT2 (carnitine palmitoyltransferase 2)
- DGAT1 (diacylglycerol O-acyltransferase 1)
- DGAT2 (diacylglycerol O-acyltransferase 2)
- LIPA (lipase A, lysosomal acid type)
- LIPC (lipase C, hepatic type)
- LIPE (lipase E, hormone sensitive type)
- LIPF (lipase F, gastric type)
- LIPG (lipase G, endothelial type)
- LPL (lipoprotein lipase)
- MGLL (monoglyceride lipase)
- MOGAT1 (monoacylglycerol O-acyltransferase 1)
- MOGAT2 (monoacylglycerol O-acyltransferase 2)
- MOGAT3 (monoacylglycerol O-acyltransferase 3)
- MTTP (microsomal triglyceride transfer protein)
- P4HB (prolyl 4-hydroxylase subunit beta)
- PLB1 (phospholipase B1)
- PNLIP (pancreatic lipase)
- PNLIPRP1 (pancreatic lipase related protein 1)
- PNLIPRP2 (pancreatic lipase related protein 2 (gene/pseudogene))
- PNPLA3 (patatin like domain 3, 1-acylglycerol-3-phosphate O-acyltransferase)
- PNPLA4 (patatin like domain 4, phospholipase and triacylglycerol lipase)
- SLC27A1 (solute carrier family 27 member 1)

Link: http://www.hmdb.ca/metabolites/HMDB47601
